GO term: positive regulation of L-leucine biosynthetic process
Species: Saccharomyces cerevisiae S288C
Database: Gene Ontology annotations
Description: Any process that activates or increases the frequency, rate or extent of L-leucine biosynthetic process.
Identifier: GO:2001278
Synonyms: positive regulation of L-leucine anabolism; positive regulation of L-leucine biosynthesis; positive regulation of L-leucine formation; positive regulation of L-leucine synthesis
Parent terms: is a positive regulation of small molecule metabolic process; is a positive regulation of amino acid biosynthetic process; is a regulation of L-leucine biosynthetic process
Regulates: positively regulates L-leucine biosynthetic process
Aspect: biological process
Evidence codes: IMP mutant phenotype

Genes annotated directly (1):
- LEU3 (leucine-responsive transcriptional regulator LEU3): involved in, IMP PMID:2823102
